# Non Stemi

Organism: Homo sapiens
Source: Harmonizome dataset DisGeNET Gene-Disease Associations
Set type: disease
Association: gene-disease associations curated from genetic association studies
Measurement: genetic association by data aggregation from genome-wide association and other genetic association studies

Genes (12):
- CEACAM7 (CEA cell adhesion molecule 7)
- ACE (angiotensin I converting enzyme)
- MFAP4 (microfibril associated protein 4)
- PSG2 (pregnancy specific beta-1-glycoprotein 2)
- CRP (C-reactive protein)
- APCS (amyloid P component, serum)
- IL37 (interleukin 37)
- CEACAM5 (CEA cell adhesion molecule 5)
- CEACAM3 (CEA cell adhesion molecule 3)
- UBAP1 (ubiquitin associated protein 1)
- P2RY12 (purinergic receptor P2Y12)
- SH2D1A (SH2 domain containing 1A)

Link: https://www.disgenet.org/browser/0/1/0/C1536222
